congenital stationary night blindness 1G
Xenopus laevis, Alliance of Genome Resources disease annotations

A congenital stationary night blindness characterized by autosomal recessive inheritance that has material basis in homozygous mutation in the GNAT1 gene on chromosome 3p21.

Identifier: DOID:0110714
Synonyms: congenital stationary night blindness type 1G; CSNB1G
Parent terms: is a congenital stationary night blindness; is a autosomal recessive disease
Evidence codes: IEA electronic annotation

Associated genes (2):
- gnat1.L (guanine nucleotide binding protein (G protein), alpha transducing activity polypeptide 1 L homeolog): implicated via orthology, IEA based on GNAT1 (Hsa)
- gnat1.S (guanine nucleotide binding protein (G protein), alpha transducing activity polypeptide 1 S homeolog): implicated via orthology, IEA based on GNAT1 (Hsa)
